# hyperparathyroidism, secondary

Organism: Homo sapiens
Source: Harmonizome dataset GAD Gene-Disease Associations
Set type: disease
Association: gene-disease associations curated from genetic association studies
Measurement: genetic association by data aggregation from genome-wide association and other genetic association studies

Genes (146):
SLC15A2, IL3, IL7R, CALCR, RYR2, SLC19A1, VEGFA, B3GNT3, SCNN1B, SLC6A13, TRAPPC10, KCNJ14, SLC9A3, PTH1R, FGF1, ACVR2B, GRK6, SLC2A2, SLC6A11, TGFBR3, SLC2A1, KCNJ6, SSTR3, NPHP1, SLC1A4,
GFRA1, CCL25, BMP2, IL12RB2, FGF10, PHEX, KCNE1, GNRH1, SLC8A1, AQP9, PDGFRA, SLC7A9, IL10, VDR, SLC4A2, OSMR, IL18R1, VWF, SERPINB1, GPRC5B, LHCGR, SCNN1A, GPR37, GPR50, POMC,
GABBR2, SPACA1, STC2, SLC11A1, GPR39, KCNMB1, IL12RB1, VIPR1, CASR, IL4R, SLC2A3, IL4, BMP7, SLC1A6, TNFSF14, TFRC, SLC6A2, GRK4, IL15RA, HGF, ADGRG3, SLC15A1, MLNR, SLC6A7, EGFR,
SLC12A1, GIP, SLC10A1, SLC5A1, KCNMA1, ACVRL1, OPRM1, IL10RA, MET, OSTF1, HBEGF, PDGFRB, CHI3L1, CXCL14, AQP1, SLC1A7, IL10RB, SLC4A1, RYR3, ACVR2A, SCAMP2, SLC7A2, GPR87, NTRK1, AQP8,
RYR1, KCNMB3P1, LTBP2, CCKAR, FOLR2, SLC13A2, EGF, CACNA1C, ADGRE1, SLCO2A1, HGFAC, LTBP4, SLC22A1, IL2RA, SLC14A1, KCNJ4, CACNA1D, CACNA1S, GPRC5D, PRL, BMP8A, SLC6A6, SLC16A8, IL2, KCNQ1,
TGFB1, P2RX7, GHRHR, SLC27A4, NPHS1, SLC6A12, KCNJ1, CMA1, SLC22A14, GC, CACNA1E, NTSR1, IL2RB, CCK, FOLR1, CALCRL, ADGRG1, IL9R, GIPR, SLC6A5, FGF9
